Organism: Homo sapiens
Source: Enrichr library PFOCR Pathways 2023
Set type: genes read from a pathway figure of a published paper
Resource: https://pfocr.wikipathways.org/

Genes (21):
PIGYL, PGAP1, GPAA1, PIGQ, PIGL, DPM2, GPI, PIGF, PIGS, PIGB, PIGT, PIGV, PIGW, PISD, PIGC, PIGA, PIGX, PIGH, PIGY, PIGM, PIGK

Gene set: PMC7691682 F8
Study: PMC7691682
